Organism: Caenorhabditis elegans
Source: WormEnrichr library Anatomic Associations WormBase 2018
Set type: genes associated with an anatomical structure

Genes (42):
- flp-12 (FMRF-Like Peptide)
- ins-1 (Insulin-like peptide INSL5)
- flp-11 (SPLDEEDFAPESPLQ-amide)
- mir-791 (miscRNA)
- egl-13 (HMG box domain-containing protein;Transcription factor egl-13)
- tol-1 (TIR domain-containing protein)
- olrn-1 (G_PROTEIN_RECEP_F1_2 domain-containing protein)
- pmk-3 (Mitogen-activated protein kinase pmk-3;mitogen-activated protein kinase)
- Y55D5A.1 (Mediator complex subunit 8)
- trp-1 (Transient receptor ion channel domain-containing protein;Transient-receptor-potential-like protein)
- pef-1 (Serine/threonine-protein phosphatase with EF-hands pef-1)
- oig-8 (Ig-like domain-containing protein)
- tax-2 (Cyclic nucleotide-binding domain-containing protein)
- flp-17 (FMRF-Like Peptide)
- inx-19 (Innexin-19)
- tyra-3 (G-protein coupled receptors family 1 profile domain-containing protein)
- plc-1 (1-phosphatidylinositol 4,5-bisphosphate phosphodiesterase epsilon-1;Phosphoinositide phospholipase C)
- flp-19 (WANQVRF-amide)
- mom-4 (Mitogen-activated protein kinase kinase kinase mom-4)
- ncs-1 (Neuronal calcium sensor 1)
- mapk-15 (Mitogen-activated protein kinase 15)
- src-1 (Tyrosine protein-kinase src-1)
- glb-5 (Globin domain-containing protein)
- ets-5 (ETS domain-containing protein;ETS domain-containing transcription factor ets-5)
- csk-1 (Serine-threonine/tyrosine-protein kinase catalytic domain-containing protein;Tyrosine-protein kinase csk-1)
- cah-2 (Putative carbonic anhydrase-like protein 2)
- gcy-9 (Receptor-type guanylate cyclase gcy-9)
- flp-10 (FMRF-Like Peptide)
- mgl-3 (G-protein coupled receptors family 3 profile domain-containing protein)
- ncx-5 (Sodium/calcium exchanger membrane region domain-containing protein)
- flp-13 (SPSAVPLIRF-amide)
- gcy-31 (Soluble guanylate cyclase gcy-31;guanylate cyclase)
- nlp-3 (Neuropeptide-Like Protein)
- eat-4 (Major facilitator superfamily (MFS) profile domain-containing protein;putative vesicular glutamate transporter eat-4)
- dkf-2 (Serine/threonine-protein kinase dkf-2)
- zig-4 (Zwei Ig domain protein zig-4)
- frpr-18 (FMRFamide peptide receptor frpr-18)
- eat-20 (Abnormal pharyngeal pumping eat-20)
- nhr-83 (pseudo)
- gcy-33 (Soluble guanylate cyclase gcy-33;guanylate cyclase)
- egl-2 (Potassium voltage-gated channel protein eag)
- pdl-1 (Phosphodiesterase delta-like protein)

Set: BAG(WBbt:0006825)
